Organism: Drosophila melanogaster
Source: GTRD 18.06
Method: at least one ChIP-seq meta-cluster of the factor in the promoter, -1000 to +100 bp from the transcription start site

Bound genes (74):
asRNA:CR45928 caps Cbl CenG1A CG1142 CG11899 CG12643 CG13887 CG13901 CG14100 CG1888 CG2145 CG32512 CG34353 CG3918 CG42340 CG42526 CG45544 CG4586 CG6785 CG7601 CG7841 CG8079 CG9784 CHMP2B
Chro CIA30 cv-2 dikar eEF1alpha1 eIF2Bbeta eIF6 fkh Galphai Gapdh2 gdl gdl-ORF39 Gmap Gprk2 HmgZ Hsp27 IP3K1 jing lncRNA:CR42794 lncRNA:CR43126 lncRNA:CR46075 LpR2 MCU MFS10 mRpL41
mRpS23 Msr-110 MTF-1 Pdk1 PNPase pnt Ptpmeg2 pum Rala rut sbb scaRNA:MeU5-C46 Setd3 shakB sog Ssl1 stg Tasp1 Tcs5 Tlk Tob Ugalt Unr Z600

Factor: foxo (forkhead box, sub-group O)
